# autosomal dominant disease

Organism: Drosophila melanogaster
Source: Alliance of Genome Resources disease annotations
Further genes annotated only to more specific terms: 1158
Evidence codes: IEA electronic annotation

An autosomal genetic disease that is characterized by the presence of one disease-associated mutation of a gene which is sufficient to cause the disease.

Associated genes (2):
- btl (breathless): implicated via orthology, IEA based on Fgfr3 (Mmu)
- htl (heartless): implicated via orthology, IEA based on Fgfr3 (Mmu)

Identifier: DOID:0050736
Parent terms: is a autosomal genetic disease
Child terms with annotated genes: idiopathic pulmonary fibrosis (35); lacrimoauriculodentodigital syndrome 1 (3); Hailey-Hailey disease (2); multiple endocrine neoplasia type 2A (1); Andersen-Tawil syndrome (2); campomelic dysplasia (1); Loeys-Dietz syndrome (3); Costello syndrome (2); Carney complex (2); maturity-onset diabetes of the young (11); familial medullary thyroid carcinoma (1); autosomal dominant nonsyndromic deafness (54); ADULT syndrome (1); acrokeratosis verruciformis (1); advanced sleep phase syndrome (5); hereditary systemic amyloidosis 2 (7); hereditary systemic amyloidosis 1 (1); Cowden syndrome 1 (1); Beare-Stevenson cutis gyrata syndrome (2); Birk-Barel syndrome (2); Birt-Hogg-Dube syndrome (2); branchiooculofacial syndrome (1); Brooke-Spiegler syndrome (1); polycystic liver disease (6); spastic ataxia 1 (1); paraganglioma (15); juvenile polyposis syndrome (7); familial encephalopathy with neuroserpin inclusion bodies (21); Muckle-Wells syndrome (1); Townes-Brocks syndrome (2); Charcot-Marie-Tooth disease axonal type 2JJ (1); myofibrillar myopathy 13 with rimmed vacuoles (1); developmental and epileptic encephalopathy 112 (1); developmental and epileptic encephalopathy 114 (1); developmental and epileptic encephalopathy 120 (1); popliteal pterygium syndrome (1); autosomal dominant tubulointerstitial kidney disease (6); Timothy syndrome (1); amyotrophic lateral sclerosis type 1 (6); autosomal dominant intellectual developmental disorder (141); Rapp-Hodgkin syndrome (1); autosomal dominant sideroblastic anemia 4 (1); microcephaly with or without chorioretinopathy, lymphedema, or mental retardation (1); Kleefstra syndrome 1 (1); acrofacial dysostosis Cincinnati type (1); Stormorken syndrome (2); Parkinson's disease 1 (1); Parkinson's disease 8 (1); chromosome 15q11.2 deletion syndrome (2); chromosome 15q24 deletion syndrome (1); chromosome 17q12 deletion syndrome (3); NFIA-related disorder (1); epithelial basement membrane dystrophy (1); Thiel-Behnke corneal dystrophy (1); Schnyder corneal dystrophy (1); Holt-Oram syndrome (2); Miller-Dieker lissencephaly syndrome (4); myoclonic-atonic epilepsy (12); Mowat-Wilson syndrome (1); Perry syndrome (4)
